Organism: Homo sapiens
Source: Human Phenotype Ontology gene annotations

Genes with this phenotype in their diseases (137):
- ABCB11 (ATP binding cassette subfamily B member 11): progressive familial intrahepatic cholestasis type 3 (OMIM:602347, 1/2); Intrahepatic cholestasis of pregnancy (ORPHA:69665, very rare)
- ABCB4 (ATP binding cassette subfamily B member 4): progressive familial intrahepatic cholestasis type 3 (OMIM:602347, 1/2); Intrahepatic cholestasis of pregnancy (ORPHA:69665, very rare)
- ABCC6 (ATP binding cassette subfamily C member 6): Generalized arterial calcification of infancy (ORPHA:51608, occasional)
- ACTN4 (actinin alpha 4): focal segmental glomerulosclerosis 1 (OMIM:603278, 1/1)
- ADAMTS3 (ADAM metallopeptidase with thrombospondin type 1 motif 3): Hennekam syndrome (ORPHA:2136, frequent)
- AGGF1 (angiogenic factor with G-patch and FHA domains 1): Capillary-lymphatic-venous malformation with segmental distribution (ORPHA:90308, occasional)
- AK2 (adenylate kinase 2): reticular dysgenesis (OMIM:267500, 1/1)
- ALG8 (ALG8 alpha-1,3-glucosyltransferase): ALG8-congenital disorder of glycosylation (OMIM:608104, 3/3); ALG8-CDG (ORPHA:79325, frequent)
- ALG9 (ALG9 alpha-1,2-mannosyltransferase): ALG9-congenital disorder of glycosylation (OMIM:608776, 1/4)
- ARHGAP31 (Rho GTPase activating protein 31): Adams-Oliver syndrome (ORPHA:974, occasional)
- ARL6IP6 (ARF like GTPase 6 interacting protein 6): Cutis marmorata telangiectatica congenita (ORPHA:1556, occasional)
- ASAH1 (N-acylsphingosine amidohydrolase 1): Farber disease (ORPHA:333, very rare)
- ASXL1 (ASXL transcriptional regulator 1): Aggressive systemic mastocytosis (ORPHA:98850, occasional)
- ATP6AP2 (ATPase H+ transporting accessory protein 2): congenital disorder of glycosylation, type IIr (OMIM:301045)
- ATP7B (ATPase copper transporting beta): Wilson disease (ORPHA:905, occasional); Wilson disease (OMIM:277900, 1/1)
- ATP8B1 (ATPase phospholipid transporting 8B1): progressive familial intrahepatic cholestasis type 3 (OMIM:602347, 1/2); Intrahepatic cholestasis of pregnancy (ORPHA:69665, very rare)
- BCL2 (BCL2 apoptosis regulator): Follicular lymphoma (ORPHA:545, occasional)
- BCL6 (BCL6 transcription repressor): Follicular lymphoma (ORPHA:545, occasional)
- BMP2 (bone morphogenetic protein 2): hemochromatosis type 1 (OMIM:235200)
- BUB1 (BUB1 mitotic checkpoint serine/threonine kinase): Mosaic variegated aneuploidy syndrome (ORPHA:1052, very frequent)
- BUB1B (BUB1 mitotic checkpoint serine/threonine kinase B): Mosaic variegated aneuploidy syndrome (ORPHA:1052, very frequent)
- BUB3 (BUB3 mitotic checkpoint protein): Mosaic variegated aneuploidy syndrome (ORPHA:1052, very frequent)
- CALR (calreticulin): Budd-Chiari syndrome (ORPHA:131, very frequent)
- CBL (Cbl proto-oncogene): Aggressive systemic mastocytosis (ORPHA:98850, occasional)
- CCBE1 (collagen and calcium binding EGF domains 1): Hennekam syndrome (ORPHA:2136, frequent)
- CD27 (CD27 molecule): lymphoproliferative syndrome 2 (OMIM:615122, occasional)
- CD55 (CD55 molecule (Cromer blood group)): protein-losing enteropathy (OMIM:226300)
- CEP57 (centrosomal protein 57): Mosaic variegated aneuploidy syndrome (ORPHA:1052, very frequent)
- CYBB (cytochrome b-245 beta chain): granulomatous disease, chronic, X-linked (OMIM:306400, 1/1)
- DCDC2 (doublecortin domain containing 2): isolated neonatal sclerosing cholangitis (OMIM:617394, 1/7); Senior-Boichis syndrome (ORPHA:84081, occasional)
- DEF6 (DEF6 guanine nucleotide exchange factor): immunodeficiency 87 and autoimmunity (OMIM:619573, 1/3)
- DGUOK (deoxyguanosine kinase): mitochondrial DNA depletion syndrome 3 (hepatocerebral type) (OMIM:251880)
- DIS3L2 (DIS3 like 3'-5' exoribonuclease 2): Perlman syndrome (OMIM:267000)
- DLL4 (delta like canonical Notch ligand 4): Adams-Oliver syndrome (ORPHA:974, occasional)
- DNASE1L3 (deoxyribonuclease 1L3): Hypocomplementemic urticarial vasculitis (ORPHA:36412, occasional)
- DOCK6 (dedicator of cytokinesis 6): Adams-Oliver syndrome (ORPHA:974, occasional)
- DZIP1L (DAZ interacting zinc finger protein 1 like): Autosomal recessive polycystic kidney disease (ORPHA:731, occasional)
- EIF2AK3 (eukaryotic translation initiation factor 2 alpha kinase 3): Wolcott-Rallison syndrome (ORPHA:1667, very rare)
- ENPP1 (ectonucleotide pyrophosphatase/phosphodiesterase 1): Generalized arterial calcification of infancy (ORPHA:51608, occasional)
- EOGT (EGF domain specific O-linked N-acetylglucosamine transferase): Adams-Oliver syndrome (ORPHA:974, occasional)
- EPHB4 (EPH receptor B4): lymphatic malformation 7 (OMIM:617300, 2/10)
- ERCC4 (ERCC excision repair 4, endonuclease catalytic subunit): XFE progeroid syndrome (OMIM:610965, 1/1)
- EWSR1 (EWS RNA binding protein 1): Desmoplastic small round cell tumor (ORPHA:83469, occasional)
- F5 (coagulation factor V): Budd-Chiari syndrome (ORPHA:131, very frequent)
- FAH (fumarylacetoacetate hydrolase): tyrosinemia type I (OMIM:276700, 9/18)
- FAM111A (FAM111 trypsin like peptidase A): osteocraniostenosis (OMIM:602361)
- FARSB (phenylalanyl-tRNA synthetase subunit beta): Rajab interstitial lung disease with brain calcifications 1 (OMIM:613658, 1/1)
- FAT4 (FAT atypical cadherin 4): Hennekam syndrome (ORPHA:2136, frequent)
- FH (fumarate hydratase): fumaric aciduria (OMIM:606812, 1/2)
- FLI1 (Fli-1 proto-oncogene, ETS transcription factor): Peripheral primitive neuroectodermal tumor (ORPHA:370348, occasional)
- FOCAD (focadhesin): liver disease, severe congenital (OMIM:619991, 4/14)
- FSHR (follicle stimulating hormone receptor): ovarian hyperstimulation syndrome (OMIM:608115); Ovarian hyperstimulation syndrome (ORPHA:64739, very frequent)
- GALT (galactose-1-phosphate uridylyltransferase): Classic galactosemia (ORPHA:79239, very rare)
- GBA1 (glucosylceramidase beta 1): Gaucher disease perinatal lethal (OMIM:608013); Gaucher disease type 1 (ORPHA:77259, occasional)
- GBE1 (1,4-alpha-glucan branching enzyme 1): glycogen storage disease due to glycogen branching enzyme deficiency (OMIM:232500)
- GIMAP5 (GTPase, IMAP family member 5): portal hypertension, noncirrhotic, 2 (OMIM:619463, 2/9)
- GNA11 (G protein subunit alpha 11): Cutis marmorata telangiectatica congenita (ORPHA:1556, occasional)
- GPR35 (G protein-coupled receptor 35): Primary sclerosing cholangitis (ORPHA:171, frequent)
- GRIP1 (glutamate receptor interacting protein 1): Fraser syndrome 3 (OMIM:617667, 1/3)
- GUSB (glucuronidase beta): Mucopolysaccharidosis type 7 (ORPHA:584, very frequent)
- HFE (homeostatic iron regulator): hemochromatosis type 1 (OMIM:235200)
- HLA-DRB1 (major histocompatibility complex, class II, DR beta 1): Follicular lymphoma (ORPHA:545, occasional)
- IFT56 (intraflagellar transport 56): biliary, renal, neurologic, and skeletal syndrome (OMIM:619534, 2/6)
- IGH (immunoglobulin heavy locus): Follicular lymphoma (ORPHA:545, occasional)
- IL12A (interleukin 12A): Primary biliary cholangitis (ORPHA:186, occasional)
- IL12RB1 (interleukin 12 receptor subunit beta 1): Primary biliary cholangitis (ORPHA:186, occasional)
- IRAK1 (interleukin 1 receptor associated kinase 1): Pediatric systemic lupus erythematosus (ORPHA:93552, occasional)
- IRF5 (interferon regulatory factor 5): Primary biliary cholangitis (ORPHA:186, occasional)
- JAK2 (Janus kinase 2): Budd-Chiari syndrome (ORPHA:131, very frequent)
- KIF20A (kinesin family member 20A): cardiomyopathy, familial restrictive, 6 (OMIM:619433, 1/2)
- KRT18 (keratin 18): cirrhosis, familial (OMIM:215600, 1/1)
- LARS2 (leucyl-tRNA synthetase 2, mitochondrial): hydrops-lactic acidosis-sideroblastic anemia-multisystemic failure syndrome (OMIM:617021, 1/1)
- LBR (lamin B receptor): Reynolds syndrome (ORPHA:779, occasional)
- LCK (LCK proto-oncogene, Src family tyrosine kinase): severe combined immunodeficiency due to LCK deficiency (OMIM:615758, 1/1)
- LIPA (lipase A, lysosomal acid type): Wolman disease (ORPHA:75233, frequent)
- LTBP4 (latent transforming growth factor beta binding protein 4): cutis laxa with severe pulmonary, gastrointestinal and urinary anomalies (OMIM:613177, 1/4)
- MEFV (MEFV innate immunity regulator, pyrin): Familial Mediterranean fever (ORPHA:342, occasional)
- MMEL1 (membrane metalloendopeptidase like 1): Primary biliary cholangitis (ORPHA:186, occasional)
- MPV17 (mitochondrial inner membrane protein MPV17): mitochondrial DNA depletion syndrome 6 (hepatocerebral type) (OMIM:256810, 4/12)
- MRPS22 (mitochondrial ribosomal protein S22): hypotonia with lactic acidemia and hyperammonemia (OMIM:611719)
- MST1 (macrophage stimulating 1): Primary sclerosing cholangitis (ORPHA:171, frequent)
- MTO1 (mitochondrial tRNA translation optimization 1): mitochondrial hypertrophic cardiomyopathy with lactic acidosis due to MTO1 deficiency (OMIM:614702, 1/3)
- MYBPC3 (myosin binding protein C3): hypertrophic cardiomyopathy 4 (OMIM:115197, 1/2)
- NEU1 (neuraminidase 1): sialidosis type 2 (OMIM:256550); Congenital sialidosis type 2 (ORPHA:93400, frequent)
- NEXN (nexilin F-actin binding protein): autosomal recessive dilated cardiomyopathy 2M (OMIM:621261, 1/1)
- NOTCH1 (notch receptor 1): Adams-Oliver syndrome (ORPHA:974, occasional)
- NR1H4 (nuclear receptor subfamily 1 group H member 4): cholestasis, progressive familial intrahepatic, 5 (OMIM:617049, 1/4); Intrahepatic cholestasis of pregnancy (ORPHA:69665, very rare)
- OSTM1 (osteoclastogenesis associated transmembrane protein 1): autosomal recessive osteopetrosis 5 (OMIM:259720)
- PIEZO1 (piezo type mechanosensitive ion channel component 1 (Er blood group)): lymphatic malformation 6 (OMIM:616843)
- PIGA (phosphatidylinositol glycan anchor biosynthesis class A): multiple congenital anomalies-hypotonia-seizures syndrome 2 (OMIM:300868, 1/1)
- PIK3CA (phosphatidylinositol-4,5-bisphosphate 3-kinase catalytic subunit alpha): Capillary-lymphatic-venous malformation with segmental distribution (ORPHA:90308, occasional)
- PKHD1 (PKHD1 ciliary IPT domain containing fibrocystin/polyductin): Caroli disease (ORPHA:53035, occasional); Autosomal recessive polycystic kidney disease (ORPHA:731, occasional)
- PLVAP (plasmalemma vesicle associated protein): diarrhea 10, protein-losing enteropathy type (OMIM:618183, 1/1)
- POLG (DNA polymerase gamma, catalytic subunit): mitochondrial DNA depletion syndrome 4a (OMIM:203700, 2/3)
- POU2AF1 (POU class 2 homeobox associating factor 1): Primary biliary cholangitis (ORPHA:186, occasional)
- PRG4 (proteoglycan 4): Camptodactyly-arthropathy-coxa-vara-pericarditis syndrome (ORPHA:2848, very rare)
- PRKAG2 (protein kinase AMP-activated non-catalytic subunit gamma 2): lethal congenital glycogen storage disease of heart (OMIM:261740, 1/5)
- PRKAR1A (protein kinase cAMP-dependent type I regulatory subunit alpha): Familial atrial myxoma (ORPHA:615, occasional)
- PRKCSH (PRKCSH beta subunit of glucosidase II): polycystic liver disease 1 (OMIM:174050)
- PSKH1 (protein serine kinase H1): cholestasis, progressive familial intrahepatic, 13 (OMIM:620962, 4/4)
- PTCRA (pre T cell antigen receptor alpha): immunodeficiency 126, susceptibility to (OMIM:620931, 1/1)
- RBPJ (recombination signal binding protein for immunoglobulin kappa J region): Adams-Oliver syndrome (ORPHA:974, occasional)
- RFX6 (regulatory factor X6): hypoplastic pancreas-intestinal atresia-hypoplastic gallbalder syndrome (OMIM:615710, 1/10)
- RHBDF2 (rhomboid 5 homolog 2): Palmoplantar keratoderma-esophageal carcinoma syndrome (ORPHA:2198, frequent)
- RNU7-1 (RNA, U7 small nuclear 1): Aicardi-Goutieres syndrome 9 (OMIM:619487, 1/16)
- RUNX1 (RUNX family transcription factor 1): Aggressive systemic mastocytosis (ORPHA:98850, occasional)
- SAT1 (spermidine/spermine N1-acetyltransferase 1): Pediatric systemic lupus erythematosus (ORPHA:93552, occasional)
- SCARB2 (scavenger receptor class B member 2): Gaucher disease type 1 (ORPHA:77259, occasional)
- SCN4A (sodium voltage-gated channel alpha subunit 4): congenital myopathy 22B (OMIM:620369, 1/10)
- SDHA (succinate dehydrogenase complex flavoprotein subunit A): Carney triad (ORPHA:139411, frequent)
- SDHB (succinate dehydrogenase complex iron sulfur subunit B): Carney triad (ORPHA:139411, frequent)
- SDHC (succinate dehydrogenase complex subunit C): Carney triad (ORPHA:139411, frequent)
- SEMA4D (semaphorin 4D): Primary sclerosing cholangitis (ORPHA:171, frequent)
- SLC17A5 (solute carrier family 17 member 5): free sialic acid storage disease, infantile form (OMIM:269920)
- SMPD1 (sphingomyelin phosphodiesterase 1): Infantile neurovisceral acid sphingomyelinase deficiency (ORPHA:77292, occasional); Chronic neurovisceral acid sphingomyelinase deficiency (ORPHA:618891, occasional); Niemann-Pick disease type A (OMIM:257200, 2/10)
- SOX18 (SRY-box transcription factor 18): Hypotrichosis-lymphedema-telangiectasia-renal defect syndrome (ORPHA:69735, occasional)
- SP110 (SP110 nuclear body protein): Hepatic veno-occlusive disease-immunodeficiency syndrome (ORPHA:79124, occasional)
- SPIB (Spi-B transcription factor): Primary biliary cholangitis (ORPHA:186, occasional)
- SPP1 (secreted phosphoprotein 1): Pediatric systemic lupus erythematosus (ORPHA:93552, occasional)
- SRSF2 (serine and arginine rich splicing factor 2): Aggressive systemic mastocytosis (ORPHA:98850, occasional)
- STAT4 (signal transducer and activator of transcription 4): Pediatric systemic lupus erythematosus (ORPHA:93552, occasional)
- TAPT1 (transmembrane anterior posterior transformation 1): complex lethal osteochondrodysplasia (OMIM:616897)
- TCF4 (transcription factor 4): Primary sclerosing cholangitis (ORPHA:171, frequent)
- TET2 (tet methylcytosine dioxygenase 2): Aggressive systemic mastocytosis (ORPHA:98850, occasional)
- TFAM (transcription factor A, mitochondrial): mitochondrial DNA depletion syndrome 15 (hepatocerebral type) (OMIM:617156, 2/2)
- THSD1 (thrombospondin type 1 domain containing 1): lymphatic malformation 13 (OMIM:620244, 5/5)
- TMEM67 (transmembrane protein 67): Senior-Boichis syndrome (ORPHA:84081, occasional)
- TNFSF15 (TNF superfamily member 15): Primary biliary cholangitis (ORPHA:186, occasional)
- TNPO3 (transportin 3): Primary biliary cholangitis (ORPHA:186, occasional)
- TRIM37 (tripartite motif containing 37): mulibrey nanism (OMIM:253250, 11/42)
- TRIP13 (thyroid hormone receptor interactor 13): Mosaic variegated aneuploidy syndrome (ORPHA:1052, very frequent)
- TSC1 (TSC complex subunit 1): Lymphangioleiomyomatosis (ORPHA:538, occasional)
- TSC2 (TSC complex subunit 2): Lymphangioleiomyomatosis (ORPHA:538, occasional)
- UBR1 (ubiquitin protein ligase E3 component n-recognin 1): Johanson-Blizzard syndrome (OMIM:243800, 1/1)
- USP18 (ubiquitin specific peptidase 18): pseudo-TORCH syndrome 2 (OMIM:617397, 1/5)
- WDR35 (WD repeat domain 35): short-rib thoracic dysplasia 7 with or without polydactyly (OMIM:614091)
- WT1 (WT1 transcription factor): Desmoplastic small round cell tumor (ORPHA:83469, occasional)

Further genes annotated to more specific terms (10):
- PTH1R (parathyroid hormone 1 receptor)
- GNB2 (G protein subunit beta 2)
- NPC2 (NPC intracellular cholesterol transporter 2)
- EIF5A (eukaryotic translation initiation factor 5A)
- RHD (Rh blood group D antigen)
- MDFIC (MyoD family inhibitor domain containing)
- HSD17B4 (hydroxysteroid 17-beta dehydrogenase 4)
- THOC2 (THO complex subunit 2)
- NPC1 (NPC intracellular cholesterol transporter 1)
- FBXO22 (F-box protein 22)

Phenotype: Ascites
Accumulation of fluid in the peritoneal cavity (between the layers of the peritoneum that lines the abdomen).
Identifier: HP:0001541
Synonyms: Accumulation of fluid in the abdomen; Peritoneal effusion
Parent terms: is a Abnormal abdomen morphology
Child terms with annotated genes: Fetal ascites (11)
